multi-pass transmembrane protein insertion into ER membrane
Caenorhabditis elegans, Gene Ontology annotations

A process of protein insertion of multi-pass membrane proteins into the endoplasmic reticulum (ER) membrane. Insertion of multi-pass membrane proteins is mediated by the multi-pass translocon complex and takes place following membrane insertion of the first few transmembrane segments of proteins by the SEC61 complex to promote insertion of subsequent transmembrane regions.

Identifier: GO:0160063
Parent terms: is a protein insertion into ER membrane
Aspect: biological process
Evidence codes: IBA biological aspect of ancestor

Genes annotated directly (1):
- ccdc-47 (PAT complex subunit CCDC47): involved in, IBA
